SP-600125
Homo sapiens, Probes & Drugs

Targets (136):
- AAK1 (AP2 associated kinase 1): biochemical pActivity 7.46
- ALDH1A1 (aldehyde dehydrogenase 1 family member A1): biochemical pActivity 4.8
- APEX1 (apurinic/apyrimidinic endodeoxyribonuclease 1): biochemical pActivity 4.8
- AURKA (aurora kinase A): biochemical pActivity 6.01
- AURKB (aurora kinase B): biochemical pActivity 8.0
- AURKC (aurora kinase C): biochemical pActivity 5.28
- BLK (BLK proto-oncogene, Src family tyrosine kinase): biochemical pActivity 6.7
- BMP2K (BMP2 inducible kinase): biochemical pActivity 7.6
- BRSK1 (BR serine/threonine kinase 1): biochemical pActivity 6.1
- CAMK1 (calcium/calmodulin dependent protein kinase I): biochemical pActivity 5.39
- CAMK1D (calcium/calmodulin dependent protein kinase ID): biochemical pActivity 5.85
- CAMK1G (calcium/calmodulin dependent protein kinase IG): biochemical pActivity 5.38
- CAMK2B (calcium/calmodulin dependent protein kinase II beta): biochemical pActivity 5.2
- CAMK2D (calcium/calmodulin dependent protein kinase II delta): biochemical pActivity 6.0
- CAMK2G (calcium/calmodulin dependent protein kinase II gamma): biochemical pActivity 5.8
- CAMKK2 (calcium/calmodulin dependent protein kinase kinase 2): biochemical pActivity 5.12
- CASP1 (caspase 1): biochemical pActivity 5.4
- CASP7 (caspase 7): biochemical pActivity 5.5
- CDC7 (cell division cycle 7): biochemical pActivity 6.0
- CDK1 (cyclin dependent kinase 1): biochemical pActivity 6.0
- CDK16 (cyclin dependent kinase 16): biochemical pActivity 6.75
- CDK2 (cyclin dependent kinase 2): biochemical pActivity 6.3
- CDK5 (cyclin dependent kinase 5): biochemical pActivity 6.0
- CHEK1 (checkpoint kinase 1): biochemical pActivity 5.9
- CHEK2 (checkpoint kinase 2): biochemical pActivity 6.3
- CLK2 (CDC like kinase 2): biochemical pActivity 6.36
- CLK4 (CDC like kinase 4): biochemical pActivity 6.89
- CSF1R (colony stimulating factor 1 receptor): biochemical pActivity 6.9
- CSNK1A1 (casein kinase 1 alpha 1): biochemical pActivity 6.5
- CSNK1D (casein kinase 1 delta): biochemical pActivity 7.5
- CSNK1E (casein kinase 1 epsilon): biochemical pActivity 5.51
- CSNK1G1 (casein kinase 1 gamma 1): biochemical pActivity 5.43
- CSNK1G2 (casein kinase 1 gamma 2): biochemical pActivity 5.7
- CSNK1G3 (casein kinase 1 gamma 3): biochemical pActivity 6.0
- CSNK2A1 (casein kinase 2 alpha 1): biochemical pActivity 6.3
- CYP1A2 (cytochrome P450 family 1 subfamily A member 2): biochemical pActivity 7.8
- CYP2C9 (cytochrome P450 family 2 subfamily C member 9): biochemical pActivity 4.5
- CYP2D6 (cytochrome P450 family 2 subfamily D member 6 (gene/pseudogene)): biochemical pActivity 6.4
- CYP3A4 (cytochrome P450 family 3 subfamily A member 4): biochemical pActivity 5.4
- DAPK2 (death associated protein kinase 2): biochemical pActivity 6.21
- DAPK3 (death associated protein kinase 3): biochemical pActivity 6.4
- DYRK1A (dual specificity tyrosine phosphorylation regulated kinase 1A): biochemical pActivity 6.9
- DYRK3 (dual specificity tyrosine phosphorylation regulated kinase 3): biochemical pActivity 6.5
- EIF2AK2 (eukaryotic translation initiation factor 2 alpha kinase 2): biochemical pActivity 5.1
- EPHA3 (EPH receptor A3): biochemical pActivity 5.4
- ERBB4 (erb-b2 receptor tyrosine kinase 4): biochemical pActivity 5.4
- FER (FER tyrosine kinase): biochemical pActivity 7.3
- FES (FES proto-oncogene, tyrosine kinase): biochemical pActivity 7.1
- FGFR1 (fibroblast growth factor receptor 1): biochemical pActivity 6.6
- FGFR3 (fibroblast growth factor receptor 3): biochemical pActivity 6.8
- FLT1 (fms related receptor tyrosine kinase 1): biochemical pActivity 6.7
- FLT3 (fms related receptor tyrosine kinase 3): biochemical pActivity 7.3
- FLT4 (fms related receptor tyrosine kinase 4): biochemical pActivity 7.8
- FRK (fyn related Src family tyrosine kinase): biochemical pActivity 7.2
- GAK (cyclin G associated kinase): biochemical pActivity 7.42
- GNAI1 (G protein subunit alpha i1): biochemical pActivity 4.6
- GSK3A (glycogen synthase kinase 3 alpha): biochemical pActivity 5.9
- GSK3B (glycogen synthase kinase 3 beta): biochemical pActivity 6.5
- HIF1A (hypoxia inducible factor 1 subunit alpha): biochemical pActivity 4.8
- HIPK2 (homeodomain interacting protein kinase 2): biochemical pActivity 6.7
- HIPK4 (homeodomain interacting protein kinase 4): biochemical pActivity 5.7
- HSD17B10 (hydroxysteroid 17-beta dehydrogenase 10): biochemical pActivity 4.4
- INSR (insulin receptor): biochemical pActivity 6.3
- IRAK4 (interleukin 1 receptor associated kinase 4): biochemical pActivity 6.8
- JAK3 (Janus kinase 3): biochemical pActivity 6.02
- KDM4E (lysine demethylase 4E): biochemical pActivity 4.9
- KDR (kinase insert domain receptor): biochemical pActivity 6.2
- KIT (KIT proto-oncogene, receptor tyrosine kinase): biochemical pActivity 5.9
- KMT2A (lysine methyltransferase 2A): biochemical pActivity 4.55
- LCK (LCK proto-oncogene, Src family tyrosine kinase): biochemical pActivity 5.7
- LEF: biochemical pActivity 4.8
- LMNA (lamin A/C): biochemical pActivity 8.3
- LYN (LYN proto-oncogene, Src family tyrosine kinase): biochemical pActivity 6.0
- MAP3K20 (mitogen-activated protein kinase kinase kinase 20): biochemical pActivity 6.3
- MAP4K2 (mitogen-activated protein kinase kinase kinase kinase 2): biochemical pActivity 7.3
- MAP4K4 (mitogen-activated protein kinase kinase kinase kinase 4): biochemical pActivity 6.5
- MAPK1 (mitogen-activated protein kinase 1): biochemical pActivity 5.15
- MAPK10 (mitogen-activated protein kinase 10): biochemical pActivity 7.05
- MAPK12 (mitogen-activated protein kinase 12): biochemical pActivity 5.62
- MAPK8 (mitogen-activated protein kinase 8): biochemical pActivity 7.0
- MAPK9 (mitogen-activated protein kinase 9): biochemical pActivity 7.4
- MAPT (microtubule associated protein tau): biochemical pActivity 5.2
- MARK2 (microtubule affinity regulating kinase 2): biochemical pActivity 5.75
- MARK3 (microtubule affinity regulating kinase 3): biochemical pActivity 8.4
- MATK (megakaryocyte-associated tyrosine kinase): biochemical pActivity 6.3
- MELK (maternal embryonic leucine zipper kinase): biochemical pActivity 6.4
- MEN1 (menin 1): biochemical pActivity 4.55
- MET (MET proto-oncogene, receptor tyrosine kinase): biochemical pActivity 6.3
- MINK1 (misshapen like kinase 1): biochemical pActivity 6.7
- MKNK2 (MAPK interacting serine/threonine kinase 2): biochemical pActivity 6.25
- MTOR (mechanistic target of rapamycin kinase): cellular pActivity 4.68
- NEK2 (NIMA related kinase 2): biochemical pActivity 5.2
- NEK4 (NIMA related kinase 4): biochemical pActivity 6.0
- NFO: biochemical pActivity 5.4
- NPC1 (NPC intracellular cholesterol transporter 1): biochemical pActivity 4.99
- NTRK1 (neurotrophic receptor tyrosine kinase 1): biochemical pActivity 5.9
- NTRK2 (neurotrophic receptor tyrosine kinase 2): biochemical pActivity 6.1
- NTRK3 (neurotrophic receptor tyrosine kinase 3): biochemical pActivity 8.1
- PBK (PDZ binding kinase): biochemical pActivity 6.0
- PDPK1 (3-phosphoinositide dependent protein kinase 1): biochemical pActivity 6.2
- PHKG2 (phosphorylase kinase catalytic subunit gamma 2): biochemical pActivity 6.26
- PIM1 (Pim-1 proto-oncogene, serine/threonine kinase): biochemical pActivity 6.3
- PIM2 (Pim-2 proto-oncogene, serine/threonine kinase): biochemical pActivity 6.42
- PIM3 (Pim-3 proto-oncogene, serine/threonine kinase): biochemical pActivity 6.7
- PLK4 (polo like kinase 4): biochemical pActivity 6.4
- PMP22 (peripheral myelin protein 22): biochemical pActivity 4.07
- POLB (DNA polymerase beta): biochemical pActivity 4.5
- PRKCG (protein kinase C gamma): biochemical pActivity 6.5
- PRKD2 (protein kinase D2): biochemical pActivity 6.8
- PRKD3 (protein kinase D3): biochemical pActivity 7.0
- RET (ret proto-oncogene): biochemical pActivity 7.2
- RGS12 (regulator of G protein signaling 12): biochemical pActivity 4.6
- ROCK1 (Rho associated coiled-coil containing protein kinase 1): biochemical pActivity 5.7
- ROCK2 (Rho associated coiled-coil containing protein kinase 2): biochemical pActivity 5.5
- RPS6KA2 (ribosomal protein S6 kinase A2): biochemical pActivity 5.66
- RPS6KA3 (ribosomal protein S6 kinase A3): biochemical pActivity 6.4
- RPS6KA5 (ribosomal protein S6 kinase A5): biochemical pActivity 5.77
- RPS6KB1 (ribosomal protein S6 kinase B1): biochemical pActivity 6.9
- SGK2 (serum/glucocorticoid regulated kinase 2): biochemical pActivity 6.6
- SLK (STE20 like kinase): biochemical pActivity 5.57
- STK16 (serine/threonine kinase 16): biochemical pActivity 6.29
- STK17A (serine/threonine kinase 17a): biochemical pActivity 6.54
- STK3 (serine/threonine kinase 3): biochemical pActivity 6.5
- STK38L (serine/threonine kinase 38 like): biochemical pActivity 5.64
- STK4 (serine/threonine kinase 4): biochemical pActivity 5.66
- SYK (spleen associated tyrosine kinase): biochemical pActivity 7.2
- TAOK1 (TAO kinase 1): biochemical pActivity 5.3
- THPO (thrombopoietin): biochemical pActivity 5.3
- TIMM10 (translocase of inner mitochondrial membrane 10): biochemical pActivity 4.7
- TIMM23 (translocase of inner mitochondrial membrane 23): biochemical pActivity 5.2
- TNIK (TRAF2 and NCK interacting kinase): biochemical pActivity 6.32
- TSHR (thyroid stimulating hormone receptor): biochemical pActivity 4.4
- TTK (TTK protein kinase): biochemical pActivity 7.01
- TYK2 (tyrosine kinase 2): biochemical pActivity 5.9
- TYRO3 (TYRO3 protein tyrosine kinase): biochemical pActivity 6.0
- ULK3 (unc-51 like kinase 3): biochemical pActivity 6.17
